GO term: cellular response to tert-butyl hydroperoxide
Species: Rattus norvegicus
Database: Gene Ontology annotations
Description: Any process that results in a change in state or activity of a cell (in terms of movement, secretion, enzyme production, gene expression, etc.) as a result of a tert-butyl hydroperoxide (t-BOOH) stimulus.
Identifier: GO:0072736
Synonyms: cellular response to 2-methyl-prop-2-yl-hydroperoxide; cellular response to t-BOOH
Parent terms: is a cellular response to alkyl hydroperoxide; is a response to tert-butyl hydroperoxide
Aspect: biological process
Evidence codes: IDA direct assay

Genes annotated directly (1):
- Sin3a (SIN3 transcription regulator family member A): involved in, IDA PMID:18945670
